GOBP_L_GLUTAMATE_BIOSYNTHETIC_PROCESS
Homo sapiens, MSigDB 2026.2.Hs, GO biological process

L-glutamate biosynthetic process

Exact source: GO:0097054

Members (6):
- FOLH1 (folate hydrolase 1)
- FOLH1B (folate hydrolase 1B (pseudogene))
- GLS (glutaminase)
- GLUD1 (glutamate dehydrogenase 1)
- GLUD2 (glutamate dehydrogenase 2)
- GOT1 (glutamic-oxaloacetic transaminase 1)
